tRNA aminoacylation for protein translation
Xenopus tropicalis, Gene Ontology annotations

The synthesis of aminoacyl tRNA by the formation of an ester bond between the 3'-hydroxyl group of the most 3' adenosine of the tRNA and the alpha carboxylic acid group of an amino acid, to be used in ribosome-mediated polypeptide synthesis.

Identifier: GO:0006418
Parent terms: is a tRNA aminoacylation; part of translation
Child terms with annotated genes: alanyl-tRNA aminoacylation (3); arginyl-tRNA aminoacylation (3); asparaginyl-tRNA aminoacylation (2); aspartyl-tRNA aminoacylation (2); cysteinyl-tRNA aminoacylation (2); glutamyl-tRNA aminoacylation (2); glutaminyl-tRNA aminoacylation (1); glycyl-tRNA aminoacylation (1); histidyl-tRNA aminoacylation (2); isoleucyl-tRNA aminoacylation (2); leucyl-tRNA aminoacylation (2); lysyl-tRNA aminoacylation (1); methionyl-tRNA aminoacylation (2); phenylalanyl-tRNA aminoacylation (4); prolyl-tRNA aminoacylation (2); seryl-tRNA aminoacylation (2); threonyl-tRNA aminoacylation (3); tryptophanyl-tRNA aminoacylation (2); tyrosyl-tRNA aminoacylation (2); valyl-tRNA aminoacylation (2); tRNA aminoacylation for mitochondrial protein translation (5)
Aspect: biological process
Evidence codes: IEA electronic annotation

Genes annotated directly: acts upstream of or within, IEA (33):
tars1, ears2, dalrd3, vars1, mars1, nars2, lars1, sars2, dars1, qars1, vars2, iars2, kars1, wars2, gars1, wars1, iars1, hars2, cars1, rars1, rars2, tars3, lars2, dars2, sars1,
pars2, yars1, cars2, eprs1, nars1, tars2, yars2, mars2

Further genes annotated to more specific terms (8):
- aarsd1 (alanyl-tRNA synthetase domain containing 1)
- aars2 (alanyl-tRNA synthetase 2, mitochondrial)
- fars2 (phenylalanyl-tRNA synthetase 2, mitochondrial)
- farsa (phenylalanyl-tRNA synthetase subunit alpha)
- aars1 (alanyl-tRNA synthetase 1)
- lrrc47 (leucine rich repeat containing 47)
- hars1 (histidyl-tRNA synthetase 1)
- farsb (phenylalanyl-tRNA synthetase subunit beta)
